Phenotype: abdominal desC neuron
Species: Drosophila melanogaster
Database: FlyBase phenotype annotations (phenotypic class, or the anatomical structure affected)
Description: Sensory neuron of abdominal dorsal campaniform sensillum dc1. It fasciculates with the intersegmental nerve (Campos-Ortega and Hartenstein, 1997). It develops from a common precursor with the abdominal ddaD neuron (Veling et al., 2019).
Identifier: FBbt:00002337
Parent terms: is a desC neuron; is a larval abdominal intersegmental nerve neuron; is a larval abdominal nerve sensory neuron; is a sensory neuron of campaniform sensillum; is a abdominal sensory neuron
Child terms with annotated genes: abdominal 1 desC neuron (1)

Genes whose perturbation gives this phenotype (1):
- vvl (ventral veins lacking): vvl<H599> PMID:12702660

Further genes annotated to more specific terms (1):
Gr63a
